Set: Renal rickets
Species: Homo sapiens
Database: Enrichr library Rare Diseases GeneRIF Gene Lists
Set type: genes associated with a disease
Resource: https://www.ncbi.nlm.nih.gov/gene/about-generif

Genes (50):
ACP5, ADAM17, ADIPOQ, AHSG, ALPL, ATP6V1B1, CASR, CLCN5, CLDN16, CLDN19, CTNS, CYP24A1, CYP27B1, DKK1, DMP1, ENPP1, FAM20C, FETUB, FGF2, FGF23, FGF3, HNF1A, HNF4A, HRAS, IL1B,
KL, MEPE, MGP, MIR125B1, MIR125B2, MIR146B, MIR3680-1, NPPC, NRAS, OCRL, PHEX, PTH, SLC2A2, SLC34A1, SLC34A3, SLC4A1, SOST, SPP1, STAB1, TLR4, TNF, TNFRSF11B, TNFSF11, TRPM6, VDR
